esophagus squamous cell carcinoma
Mus musculus, Alliance of Genome Resources disease annotations

An esophageal carcinoma that derives from epithelial squamous cells located in the esophagus.

Identifier: DOID:3748
Synonyms: esophageal squamous cell carcinoma; oesophagus squamous cell carcinoma; SCC of esophagus; SCC of oesophagus; squamous cell carcinoma of esophagus
Parent terms: is a esophageal carcinoma; is a squamous cell carcinoma; is a Aerodigestive Tract Squamous Cell Carcinoma
Evidence codes: IEA electronic annotation

Associated genes (110):
- Fgfr4 (fibroblast growth factor receptor 4): implicated via orthology, IEA based on FGFR4 (Hsa)
- Dpp4 (dipeptidylpeptidase 4): marker via orthology, IEA based on DPP4 (Hsa)
- Casp8 (caspase 8): marker via orthology, IEA based on CASP8 (Hsa)
- Bmi1 (Bmi1 proto-oncogene, polycomb ring finger): marker via orthology, IEA based on BMI1 (Hsa)
- Hoxb7 (homeobox B7): marker via orthology, IEA based on HOXB7 (Hsa)
- Trp53 (transformation related protein 53): implicated via orthology, IEA based on TP53 (Hsa)
- Psmb9 (proteasome (prosome, macropain) subunit, beta type 9 (large multifunctional peptidase 2)): marker via orthology, IEA based on PSMB9 (Hsa)
- Cyp24a1 (cytochrome P450, family 24, subfamily a, polypeptide 1): implicated via orthology, IEA based on CYP24A1 (Hsa)
- Ptprt (protein tyrosine phosphatase receptor type T): implicated via orthology, IEA based on PTPRT (Hsa)
- Axin1 (axin 1): marker via orthology, IEA based on AXIN1 (Hsa)
- Azin1 (antizyme inhibitor 1): implicated via orthology, IEA based on AZIN1 (Hsa)
- Tap1 (transporter 1, ATP-binding cassette, sub-family B (MDR/TAP)): marker via orthology, IEA based on TAP1 (Hsa)
- Wrap53 (WD repeat containing, antisense to Trp53): marker via orthology, IEA based on WRAP53 (Hsa)
- Tgfbr2 (transforming growth factor, beta receptor II): implicated via orthology, IEA based on TGFBR2 (Hsa)
- Idh2 (isocitrate dehydrogenase 2 (NADP+), mitochondrial): implicated via orthology, IEA based on IDH2 (Hsa)
- Dab2ip (disabled 2 interacting protein): marker via orthology, IEA based on DAB2IP (Hsa)
- Fes (Fes proto-oncogene, tyrosine kinase): implicated via orthology, IEA based on FES (Hsa)
- Rnf6 (ring finger protein (C3H2C3 type) 6): implicated via orthology, IEA based on RNF6 (Hsa)
- Kdm6a (lysine (K)-specific demethylase 6A): implicated via orthology, IEA based on KDM6A (Hsa) | marker via orthology, IEA based on KDM6A (Hsa)
- Fat1 (FAT atypical cadherin 1): implicated via orthology, IEA based on FAT1 (Hsa)
- Slc16a10 (solute carrier family 16 (monocarboxylic acid transporters), member 10): marker via orthology, IEA based on SLC16A10 (Hsa)
- Kdm5b (lysine demethylase 5B): marker via orthology, IEA based on KDM5B (Hsa)
- Gstt1 (glutathione S-transferase, theta 1): implicated via orthology, IEA based on GSTT1 (Hsa)
- Mlh1 (mutL homolog 1): implicated via orthology, IEA based on MLH1 (Hsa)
- Xpo1 (exportin 1): marker via orthology, IEA based on XPO1 (Hsa)
- Spen (spen family transcription repressor): implicated via orthology, IEA based on SPEN (Hsa)
- Fanca (Fanconi anemia, complementation group A): implicated via orthology, IEA based on FANCA (Hsa)
- Mir10a (microRNA 10a): marker via orthology, IEA based on MIR10A (Hsa)
- Mmp9 (matrix metallopeptidase 9): marker via orthology, IEA based on MMP9 (Hsa)
- Mir31 (microRNA 31): marker via orthology, IEA based on MIR31 (Hsa)
- Bmp6 (bone morphogenetic protein 6): marker via orthology, IEA based on BMP6 (Hsa)
- Bst2 (bone marrow stromal cell antigen 2): marker via orthology, IEA based on BST2 (Hsa)
- Cyp1b1 (cytochrome P450, family 1, subfamily b, polypeptide 1): marker via orthology, IEA based on Cyp1b1 (Rno)
- Tnfaip3 (tumor necrosis factor, alpha-induced protein 3): marker via orthology, IEA based on TNFAIP3 (Hsa)
- Fubp1 (far upstream element (FUSE) binding protein 1): marker via orthology, IEA based on FUBP1 (Hsa)
- Tert (telomerase reverse transcriptase): implicated via orthology, IEA based on TERT (Hsa)
- Calr (calreticulin): implicated via orthology, IEA based on CALR (Hsa)
- Mir494 (microRNA 494): marker via orthology, IEA based on MIR494 (Hsa)
- Dcc (DCC netrin 1 receptor): implicated via orthology, IEA based on DCC (Hsa)
- Chrnb4 (cholinergic receptor, nicotinic, beta polypeptide 4): marker via orthology, IEA based on CHRNB4 (Hsa)
- Chrna5 (cholinergic receptor, nicotinic, alpha polypeptide 5): marker via orthology, IEA based on CHRNA5 (Hsa) | implicated via orthology, IEA based on CHRNA5 (Hsa)
- Erbb4 (erb-b2 receptor tyrosine kinase 4): implicated via orthology, IEA based on ERBB4 (Hsa) | marker via orthology, IEA based on ERBB4 (Hsa)
- Gstp1 (glutathione S-transferase, pi 1): implicated via orthology, IEA based on GSTP1 (Hsa)
- Htra1 (HtrA serine peptidase 1): marker via orthology, IEA based on HTRA1 (Hsa)
- Brca2 (breast cancer 2, early onset): implicated via orthology, IEA based on BRCA2 (Hsa)
- Lzts1 (leucine zipper, putative tumor suppressor 1): implicated via orthology, IEA based on LZTS1 (Hsa)
- Slc1a5 (solute carrier family 1 (neutral amino acid transporter), member 5): marker via orthology, IEA based on SLC1A5 (Hsa)
- Gstm1 (glutathione S-transferase, mu 1): implicated via orthology, IEA based on GSTM1 (Hsa)
- Mgmt (O-6-methylguanine-DNA methyltransferase): implicated via orthology, IEA based on MGMT (Hsa)
- Efnb2 (ephrin B2): marker via orthology, IEA based on EFNB2 (Hsa)
- Gpx3 (glutathione peroxidase 3): implicated via orthology, IEA based on GPX3 (Hsa)
- Mmp2 (matrix metallopeptidase 2): marker via orthology, IEA based on MMP2 (Hsa)
- Ehmt1 (euchromatic histone methyltransferase 1): marker via orthology, IEA based on EHMT1 (Hsa)
- Kmt2c (lysine (K)-specific methyltransferase 2C): implicated via orthology, IEA based on KMT2C (Hsa)
- Rictor (RPTOR independent companion of MTOR, complex 2): marker via orthology, IEA based on RICTOR (Hsa) | implicated via orthology, IEA based on RICTOR (Hsa)
- Setd5 (SET domain containing 5): marker via orthology, IEA based on SETD5 (Hsa)
- Junb (jun B proto-oncogene, AP-1 transcription factor subunit): marker via orthology, IEA based on JUNB (Hsa)
- Tet3 (tet methylcytosine dioxygenase 3): marker via orthology, IEA based on TET3 (Hsa)
- Runx1 (runt related transcription factor 1): implicated via orthology, IEA based on RUNX1 (Hsa)
- Gstm3 (glutathione S-transferase, mu 3): implicated via orthology, IEA based on GSTM1 (Hsa)
- Ezh2 (enhancer of zeste 2 polycomb repressive complex 2 subunit): marker via orthology, IEA based on EZH2 (Hsa)
- Kmt2d (lysine (K)-specific methyltransferase 2D): implicated via orthology, IEA based on KMT2D (Hsa)
- Socs1 (suppressor of cytokine signaling 1): marker via orthology, IEA based on SOCS1 (Hsa)
- Chrna7 (cholinergic receptor, nicotinic, alpha polypeptide 7): marker via orthology, IEA based on CHRNA7 (Hsa) | implicated via orthology, IEA based on CHRNA7 (Hsa)
- Mir193a (microRNA 193a): marker via orthology, IEA based on MIR193A (Hsa)
- Mbd4 (methyl-CpG binding domain protein 4): implicated via orthology, IEA based on MBD4 (Hsa)
- Mir432 (microRNA 432): marker via orthology, IEA based on MIR432 (Hsa)
- Sult1a1 (sulfotransferase family 1A, phenol-preferring, member 1): implicated via orthology, IEA based on SULT1A1 (Hsa)
- Mir127 (microRNA 127): marker via orthology, IEA based on MIR127 (Hsa)
- Akt1 (Akt serine/threonine kinase 1): marker via orthology, IEA based on AKT1 (Hsa)
- Cxcr4 (C-X-C motif chemokine receptor 4): marker via orthology, IEA based on CXCR4 (Hsa)
- Ephb4 (Eph receptor B4): marker via orthology, IEA based on EPHB4 (Hsa)
- Grb7 (growth factor receptor bound protein 7): marker via orthology, IEA based on GRB7 (Hsa)
- Brca1 (breast cancer 1, early onset): implicated via orthology, IEA based on BRCA1 (Hsa)
- Gstp2 (glutathione S-transferase, pi 2): implicated via orthology, IEA based on GSTP1 (Hsa)
- Jak2 (Janus kinase 2): marker via orthology, IEA based on JAK2 (Hsa)
- Krt7 (keratin 7): marker via orthology, IEA based on KRT7 (Hsa)
- Mmp14 (matrix metallopeptidase 14 (membrane-inserted)): marker via orthology, IEA based on MMP14 (Hsa)
- Egfr (epidermal growth factor receptor): marker via orthology, IEA based on EGFR (Hsa)
- Dnmt3b (DNA methyltransferase 3B): marker via orthology, IEA based on DNMT3B (Hsa)
- Kat2b (K(lysine) acetyltransferase 2B): marker via orthology, IEA based on KAT2B (Hsa)
- Cdkn2b (cyclin dependent kinase inhibitor 2B): implicated via orthology, IEA based on CDKN2B (Hsa)
- Ehmt2 (euchromatic histone lysine N-methyltransferase 2): marker via orthology, IEA based on EHMT2 (Hsa)
- Pagr1a (PAXIP1 associated glutamate rich protein 1A): marker via orthology, IEA based on PAGR1 (Hsa)
- Cyp1a1 (cytochrome P450, family 1, subfamily a, polypeptide 1): implicated via orthology, IEA based on CYP1A1 (Hsa)
- Kdm4c (lysine (K)-specific demethylase 4C): implicated via orthology, IEA based on KDM4C (Hsa) | marker via orthology, IEA based on KDM4C (Hsa)
- Runx3 (runt related transcription factor 3): marker via orthology, IEA based on RUNX3 (Hsa)
- Fap (fibroblast activation protein): marker via orthology, IEA based on FAP (Hsa)
- Msh2 (mutS homolog 2): implicated via orthology, IEA based on MSH2 (Hsa)
- Gstm6 (glutathione S-transferase, mu 6): implicated via orthology, IEA based on GSTM1 (Hsa)
- Ca12 (carbonic anhydrase 12): marker via orthology, IEA based on CA12 (Hsa)
- Azgp1 (alpha-2-glycoprotein 1, zinc): marker via orthology, IEA based on AZGP1 (Hsa)
- Tet2 (tet methylcytosine dioxygenase 2): marker via orthology, IEA based on TET2 (Hsa) | implicated via orthology, IEA based on TET2 (Hsa)
- Runx2 (runt related transcription factor 2): marker via orthology, IEA based on RUNX2 (Hsa)
- Pbx3 (pre B cell leukemia homeobox 3): marker via orthology, IEA based on PBX3 (Hsa)
- Atm (ataxia telangiectasia mutated): marker via orthology, IEA based on ATM (Hsa)
- Map3k1 (mitogen-activated protein kinase kinase kinase 1): implicated via orthology, IEA based on MAP3K1 (Hsa)
- Gstp3 (glutathione S-transferase pi 3): implicated via orthology, IEA based on GSTP1 (Hsa)
- Wwox (WW domain-containing oxidoreductase): implicated via orthology, IEA based on WWOX (Hsa)
- Foxa1 (forkhead box A1): implicated via orthology, IEA based on FOXA1 (Hsa)
- Col14a1 (collagen, type XIV, alpha 1): implicated via orthology, IEA based on COL14A1 (Hsa)
- Tap2 (transporter 2, ATP-binding cassette, sub-family B (MDR/TAP)): marker via orthology, IEA based on TAP2 (Hsa)
- Gstm2 (glutathione S-transferase, mu 2): implicated via orthology, IEA based on GSTM1 (Hsa)
- Slc7a5 (solute carrier family 7 (cationic amino acid transporter, y+ system), member 5): marker via orthology, IEA based on SLC7A5 (Hsa)
- Ercc1 (excision repair cross-complementing rodent repair deficiency, complementation group 1): marker via orthology, IEA based on ERCC1 (Hsa)
- Xrcc1 (X-ray repair complementing 1): implicated via orthology, IEA based on XRCC1 (Hsa)
- Epb41l3 (erythrocyte membrane protein band 4.1 like 3): implicated via orthology, IEA based on EPB41L3 (Hsa)
- Clptm1l (CLPTM1-like): marker via orthology, IEA based on CLPTM1L (Hsa) | implicated via orthology, IEA based on CLPTM1L (Hsa)
- Ptch1 (patched 1): marker via orthology, IEA based on PTCH1 (Hsa)
- Cbx8 (chromobox 8): marker via orthology, IEA based on CBX8 (Hsa)
